Organism: Rattus norvegicus
Source: Rat Genome Database disease ontology annotations
Evidence codes: ISO sequence orthology

Genes annotated directly (1):
- Armc9 (armadillo repeat containing 9): ISO from OMIM; ISO from ClinVar PMID:16199547

Disease: Joubert syndrome 30
A Joubert syndrome that has material basis in homozygous or compound heterozygous mutation in the ARMC9 gene on chromosome 2q37.
Identifier: DOID:0080275
Synonyms: ARMC9-RELATED CONDITION; ARMC9-RELATED DISORDERS; ARMC9-related Joubert syndrome; JBTS30
Parent terms: is a Joubert syndrome
